Organism: Homo sapiens
Source: miEAA, GO Annotations indirect mature

microRNAs (42):
- hsa-miR-1233-3p
- hsa-miR-1271-3p
- hsa-miR-136-5p
- hsa-miR-142-3p
- hsa-miR-1914-5p
- hsa-miR-221-5p
- hsa-miR-2682-5p
- hsa-miR-3133
- hsa-miR-3148
- hsa-miR-335-5p
- hsa-miR-339-5p
- hsa-miR-34b-5p
- hsa-miR-3978
- hsa-miR-4279
- hsa-miR-449c-5p
- hsa-miR-4511
- hsa-miR-4514
- hsa-miR-4642
- hsa-miR-4645-5p
- hsa-miR-4668-5p
- hsa-miR-4673
- hsa-miR-4692
- hsa-miR-4720-5p
- hsa-miR-4722-5p
- hsa-miR-4799-3p
- hsa-miR-514a-3p
- hsa-miR-514b-3p
- hsa-miR-5193
- hsa-miR-548au-3p
- hsa-miR-550a-3-5p
- hsa-miR-550a-5p
- hsa-miR-550b-2-5p
- hsa-miR-5588-5p
- hsa-miR-6124
- hsa-miR-660-3p
- hsa-miR-6749-3p
- hsa-miR-6779-3p
- hsa-miR-6845-3p
- hsa-miR-6889-3p
- hsa-miR-7113-3p
- hsa-miR-8073
- hsa-miR-890

microRNA set: inward rectifying potassium channel (GO:0008282)
